Gene set: positive regulation of hydrolase activity
Species: Homo sapiens
Database: Harmonizome dataset GO Biological Process Annotations 2023
Description: Any process that activates or increases the frequency, rate or extent of hydrolase activity, the catalysis of the hydrolysis of various bonds. (Gene Ontology, GO_0051345)
Link: http://amigo.geneontology.org/amigo/term/GO_0051345
Set type: biological process
Association: gene-biological process associations from curated gene annotations
Measurement: association by literature curation

Genes (177):
ADCYAP1, ADRB1, AGRN, ALS2, APOA1, ARAP1, ARHGAP11A, ARHGAP11B, ARHGAP27, ARHGEF7, ASAP3, BCAR3, BCAS3, BMP2, C9orf72, CALM1, CALM2, CALM3, CAV2, CCL1, CCL11, CCL13, CCL14, CCL15, CCL16,
CCL17, CCL18, CCL19, CCL2, CCL20, CCL21, CCL22, CCL23, CCL24, CCL25, CCL26, CCL3, CCL3L1, CCL4, CCL4L1, CCL5, CCL7, CCL8, CD200, CD40, CDKL5, CHP2, CTSH, CTSK, CTSL,
CTSS, CTSV, CX3CL1, DOCK10, DOCK11, DOCK6, DOCK7, DOCK8, DOCK9, DVL3, ECT2, ERBB2, EVI5, EVI5L, EZH2, F2R, F2RL1, FERMT2, FLCN, FNTA, FZD10, GBA3, GNB5, GSK3B, HMGB2,
HRAS, ITGA6, ITGB1, LARS1, LIMS1, MAP4K4, MAPK12, MAPK8, MAPRE2, MMUT, MTMR9, NDEL1, NDUFA13, NF1, NTRK1, ODAM, PICALM, PIN1, PINK1, PKP4, PLIN5, PLXNB1, PREX1, PREX2, PRSS22,
PRTN3, PSAP, RAB11FIP2, RAB3GAP1, RACK1, RALBP1, RALGDS, RALGPS1, RALGPS2, RAP1A, RAP1GAP, RAP1GDS1, RAPGEF1, RAPGEF2, RAPGEF3, RAPGEF4, RAPGEF5, RAPGEF6, RAPGEFL1, RASGEF1A, RASGEF1B, RASGEF1C, RASGRF1, RASGRF2, RASGRP1,
RASGRP2, RASGRP3, RASGRP4, RCAN3, RGL1, RGL3, RGL4, RGP1, RGS1, RGS10, RGS11, RGS16, RGS6, RGS7, RGS8, RGS9, RHOA, RHOC, RIC1, RIPK3, ROCK1, RPS3, RSU1, RTN4R, S100A10,
SEMA4D, SFRP1, SGSM2, SGSM3, SH3BP1, SLC6A2, SMCR8, SNX13, SNX18, SNX9, SOS1, SOS2, SRGAP3, TBC1D2, TBC1D20, TBC1D30, TBC1D7, TGM2, THY1, USP17L2, USP6NL, WDR41, WNT11, WRN, XCL1,
XCL2, ZC3H15
